Organism: Homo sapiens
Source: miEAA, TransmiR Transcription factors precursor

microRNAs (25):
hsa-mir-12136, hsa-mir-1237, hsa-mir-1245a, hsa-mir-1245b, hsa-mir-21, hsa-mir-28, hsa-mir-3120, hsa-mir-3129, hsa-mir-3198-2, hsa-mir-3650, hsa-mir-3666, hsa-mir-4298, hsa-mir-4485, hsa-mir-4648, hsa-mir-4706, hsa-mir-4787, hsa-mir-5700, hsa-mir-582, hsa-mir-649, hsa-mir-6738, hsa-mir-6739, hsa-mir-6775, hsa-mir-7-3, hsa-mir-7847, hsa-mir-9898

microRNA set: SMARCC1
